Organism: Homo sapiens
Source: miEAA, miRWalk GO mature

microRNAs (65):
hsa-miR-744-5p, hsa-miR-454-3p, hsa-miR-192-5p, hsa-miR-215-5p, hsa-miR-34a-5p, hsa-miR-652-3p, hsa-miR-25-3p, hsa-miR-24-3p, hsa-miR-31-5p, hsa-miR-130b-3p, hsa-miR-361-5p, hsa-miR-340-5p, hsa-miR-181d-5p, hsa-miR-21-5p, hsa-miR-615-3p, hsa-miR-92b-5p, hsa-miR-92a-3p, hsa-miR-26b-5p, hsa-let-7c-5p, hsa-miR-16-5p, hsa-miR-30b-5p, hsa-miR-23a-3p, hsa-miR-17-3p, hsa-miR-93-5p, hsa-let-7b-5p,
hsa-miR-29c-3p, hsa-miR-196a-5p, hsa-miR-15a-5p, hsa-miR-100-5p, hsa-miR-484, hsa-miR-421, hsa-miR-221-3p, hsa-miR-378a-5p, hsa-miR-98-5p, hsa-miR-7-5p, hsa-miR-15b-5p, hsa-miR-146b-5p, hsa-miR-191-5p, hsa-miR-324-5p, hsa-miR-378a-3p, hsa-miR-32-5p, hsa-miR-423-3p, hsa-miR-22-3p, hsa-miR-93-3p, hsa-let-7a-5p, hsa-miR-335-5p, hsa-miR-33b-5p, hsa-miR-124-3p, hsa-miR-128-3p, hsa-miR-766-3p,
hsa-miR-101-3p, hsa-miR-23b-3p, hsa-miR-1260b, hsa-miR-155-5p, hsa-miR-197-3p, hsa-miR-375-3p, hsa-miR-186-5p, hsa-miR-935, hsa-miR-149-5p, hsa-miR-181b-5p, hsa-miR-96-5p, hsa-miR-331-3p, hsa-miR-30a-5p, hsa-miR-193b-3p, hsa-miR-324-3p

microRNA set: GO0005778 peroxisomal membrane
